Gene set: negative regulation of miRNA metabolic process
Species: Homo sapiens
Database: Harmonizome dataset GO Biological Process Annotations 2023
Link: http://amigo.geneontology.org/amigo/term/GO_2000629
Set type: biological process
Association: gene-biological process associations from curated gene annotations
Measurement: association by literature curation

Genes (22):
REST, NCOR1, PDGFB, NCOR2, SOX9, LILRB4, POU5F1, RARA, NFATC3, NFIB, ZNF512B, SRF, ESR1, PPARD, NFATC4, BMP4, HIF1A, PPARG, TGFB1, PPARA, TENT2, RELA
